GO term: vitamin B6 metabolic process
Species: Danio rerio
Database: Gene Ontology annotations
Description: The chemical reactions and pathways involving any of the vitamin B6 compounds: pyridoxal, pyridoxamine and pyridoxine and the active form, pyridoxal phosphate.
Identifier: GO:0042816
Synonyms: vitamin B6 metabolism
Parent terms: is a vitamin metabolic process; is a pyridine-containing compound metabolic process
Child terms with annotated genes: pyridoxine metabolic process (1); pyridoxal metabolic process (1); vitamin B6 biosynthetic process (3); pyridoxal 5'-phosphate metabolic process (3)
Aspect: biological process
Evidence codes: IEA electronic annotation; IMP mutant phenotype

Genes annotated directly (3):
- alpl (alkaline phosphatase, biomineralization associated): acts upstream of or within, IMP PMID:40244092
- pdxka (pyridoxal (pyridoxine, vitamin B6) kinase a): involved in, IEA
- pdxkb (pyridoxal (pyridoxine, vitamin B6) kinase b): involved in, IEA

Further genes annotated to more specific terms (1):
pnpo
